Gene list: Artery - Tibial Female 30-39
Species: Homo sapiens
Database: Enrichr library GTEx Tissues V8 2023
Set type: genes expressed above or below average in a tissue or tissue sample
Resource: https://gtexportal.org/home/

Up-regulated or higher (100):
- ACKR3 (atypical chemokine receptor 3)
- ACTA2 (actin alpha 2, smooth muscle)
- ACTN4 (actinin alpha 4)
- ADARB1 (adenosine deaminase RNA specific B1)
- ADGRL3 (adhesion G protein-coupled receptor L3)
- ALDH1B1 (aldehyde dehydrogenase 1 family member B1)
- AMIGO2 (adhesion molecule with Ig like domain 2)
- ANGPTL1 (angiopoietin like 1)
- ATL3 (atlastin GTPase 3)
- AVPR1A (arginine vasopressin receptor 1A)
- BCAM (basal cell adhesion molecule (Lutheran blood group))
- C11orf96 (chromosome 11 open reading frame 96)
- C12orf75 (chromosome 12 open reading frame 75)
- C1QTNF7 (C1q and TNF related 7)
- CCDC3 (coiled-coil domain containing 3)
- CDH6 (cadherin 6)
- CLIC4 (CLIC family member 4)
- CNTN4 (contactin 4)
- COL14A1 (collagen type XIV alpha 1 chain)
- COMP (cartilage oligomeric matrix protein)
- CPED1 (cadherin like and PC-esterase domain containing 1)
- CRLF1 (cytokine receptor like factor 1)
- CRTC3 (CREB regulated transcription coactivator 3)
- CSRP2 (cysteine and glycine rich protein 2)
- CYBRD1 (cytochrome b reductase 1)
- DIAPH2 (diaphanous related formin 2)
- DSTN (destrin, actin depolymerizing factor)
- EFHD1 (EF-hand domain family member D1)
- ENDOD1 (endonuclease domain containing 1)
- ENOX2 (ecto-NOX disulfide-thiol exchanger 2)
- ESD (esterase D)
- FBXL3 (F-box and leucine rich repeat protein 3)
- FHL5 (four and a half LIM domains 5)
- FOXC1 (forkhead box C1)
- FOXC2 (forkhead box C2)
- FOXN3 (forkhead box N3)
- HES4 (hes family bHLH transcription factor 4)
- HEY2 (hes related family bHLH transcription factor with YRPW motif 2)
- HMCN2 (hemicentin 2)
- HOXC11 (homeobox C11)
- HOXC12 (homeobox C12)
- ID2 (inhibitor of DNA binding 2)
- JAG1 (jagged canonical Notch ligand 1)
- JAK2 (Janus kinase 2)
- JUNB (JunB proto-oncogene, AP-1 transcription factor subunit)
- KCNAB1 (potassium voltage-gated channel subfamily A regulatory beta subunit 1)
- KLHL26 (kelch like family member 26)
- LMOD1 (leiomodin 1)
- LPP (LIM domain containing preferred translocation partner in lipoma)
- MAP7D3 (MAP7 domain containing 3)
- MBNL1 (muscleblind like splicing regulator 1)
- MCAM (melanoma cell adhesion molecule)
- MPP7 (MAGUK p55 scaffold protein 7)
- MSRB3 (methionine sulfoxide reductase B3)
- MSX2 (msh homeobox 2)
- MUSTN1 (musculoskeletal, embryonic nuclear protein 1)
- NKD1 (NKD inhibitor of Wnt signaling pathway 1)
- NOTCH3 (notch receptor 3)
- NPY1R (neuropeptide Y receptor Y1)
- NPY5R (neuropeptide Y receptor Y5)
- NTF3 (neurotrophin 3)
- NTRK3 (neurotrophic receptor tyrosine kinase 3)
- P2RX1 (purinergic receptor P2X 1)
- PARD3B (par-3 family cell polarity regulator beta)
- PDK3 (pyruvate dehydrogenase kinase 3)
- PLEKHG3 (pleckstrin homology and RhoGEF domain containing G3)
- PPP1R14A (protein phosphatase 1 regulatory inhibitor subunit 14A)
- PRELP (proline and arginine rich end leucine rich repeat protein)
- PRKG1 (protein kinase cGMP-dependent 1)
- RAP1A (RAP1A, member of RAS oncogene family)
- RASL12 (RAS like family 12)
- RASSF3 (Ras association domain family member 3)
- RCAN2 (regulator of calcineurin 2)
- RHOB (ras homolog family member B)
- RNF180 (ring finger protein 180)
- ROCK1 (Rho associated coiled-coil containing protein kinase 1)
- ROR1 (ROR family WNT receptor 1)
- SETBP1 (SET binding protein 1)
- SFRP2 (secreted frizzled related protein 2)
- SH3BGRL (SH3 domain binding glutamate rich protein like)
- SHOX2 (SHOX homeobox 2)
- SMIM10 (small integral membrane protein 10)
- SMOC1 (SPARC related modular calcium binding 1)
- SORBS2 (sorbin and SH3 domain containing 2)
- SPOPL (speckle type BTB/POZ protein like)
- STS (steroid sulfatase)
- SYTL2 (synaptotagmin like 2)
- TAGLN (transgelin)
- TASP1 (taspase 1)
- TBX18 (T-box transcription factor 18)
- TBXA2R (thromboxane A2 receptor)
- TMEM181 (transmembrane protein 181)
- TMEM47 (transmembrane protein 47)
- TNS1 (tensin 1)
- TOB1 (transducer of ERBB2, 1)
- TRABD2B (TraB domain containing 2B)
- TSC22D1 (TSC22 domain family member 1)
- UBA2 (ubiquitin like modifier activating enzyme 2)
- WTIP (WT1 interacting protein)
- ZFHX3 (zinc finger homeobox 3)
